cell migration involved in endocardial cushion formation (GO:0003273)
Rattus norvegicus, miEAA, GO Annotations indirect mature

microRNAs (3):
rno-miR-34a-3p rno-miR-208a-3p rno-miR-34a-5p
